GO term: dicarboxylic acid catabolic process
Species: Sus scrofa
Database: Gene Ontology annotations
Description: The chemical reactions and pathways resulting in the breakdown of dicarboxylic acids, any organic acid containing two carboxyl (-COOH) groups.
Identifier: GO:0043649
Synonyms: dicarboxylate catabolic process; dicarboxylate catabolism; dicarboxylic acid breakdown; dicarboxylic acid catabolism; dicarboxylic acid degradation
Parent terms: is a dicarboxylic acid metabolic process; is a carboxylic acid catabolic process
Child terms with annotated genes: L-aspartate catabolic process (3); L-glutamate catabolic process (5); 10-formyltetrahydrofolate catabolic process (2); quinolinate catabolic process (1); folic acid catabolic process (1); malonate catabolic process (1)
Aspect: biological process
Evidence codes: IEA electronic annotation

Genes annotated directly (1):
- ACOT8 (acyl-CoA thioesterase 8): involved in, IEA

Further genes annotated to more specific terms (13):
ACSF3 ALDH18A1 ALDH1L1 ALDH1L2 ASS1 GLUD1 GOT1 GOT2 MTHFS PYCR2 QPRT RIMKLA RIMKLB
